Gene list: MAP3K8
Species: Homo sapiens
Database: Harmonizome dataset PhosphoSitePlus Substrates of Kinases
Description: mitogen-activated protein kinase kinase kinase 8. This gene is an oncogene that encodes a member of the serine/threonine protein kinase family. The encoded protein localizes to the cytoplasm and can activate both the MAP kinase and JNK kinase pathways. This protein was shown to activate IkappaB kinases, and thus induce the nuclear production of NF-kappaB. This protein was also found to promote the production of TNF-alpha and IL-2 during T lymphocyte activation. This gene may also utilize a downstream in-frame translation start codon, and thus produce an isoform containing a shorter N-terminus. The shorter isoform has been shown to display weaker transforming activity. Alternate splicing results in multiple transcript variants that encode the same protein. [provided by RefSeq, Sep 2011] (NCBI Entrez Gene Database, 1326)
Link: http://www.ncbi.nlm.nih.gov/gene/1326
Set type: kinase
Association: substrate-kinase associations from low-throughput or high-throughput phosphoproteomics data
Measurement: association by data aggregation

Genes (17):
- ABL1 (ABL proto-oncogene 1, non-receptor tyrosine kinase)
- CDK1 (cyclin dependent kinase 1)
- CHEK1 (checkpoint kinase 1)
- CREB1 (cAMP responsive element binding protein 1)
- EIF4EBP1 (eukaryotic translation initiation factor 4E binding protein 1)
- EIF4G1 (eukaryotic translation initiation factor 4 gamma 1)
- EZR (ezrin)
- H2BC3 (H2B clustered histone 3)
- MAP2K1 (mitogen-activated protein kinase kinase 1)
- MAP2K2 (mitogen-activated protein kinase kinase 2)
- MAP2K3 (mitogen-activated protein kinase kinase 3)
- MAP2K6 (mitogen-activated protein kinase kinase 6)
- MSN (moesin)
- PLCB3 (phospholipase C beta 3)
- PLK1 (polo like kinase 1)
- RDX (radixin)
- RPS6KA1 (ribosomal protein S6 kinase A1)
